Organism: Danio rerio
Source: Alliance of Genome Resources disease annotations
Evidence codes: IEA electronic annotation

Associated genes (1):
- dnaaf19 (dynein axonemal assembly factor 19): implicated via orthology, IEA based on DNAAF19 (Hsa)

Disease: primary ciliary dyskinesia 17
A primary ciliary dyskinesia that is characterized by autosomal recessive inheritance with inner and outer dynein arm defect, early infantile onset of respiratory distress, and variable occurence of laterality defects and has material basis in homozygous mutation in the CCDC103 gene on chromosome 17q21.
Identifier: DOID:0110621
Synonyms: CILD17; primary ciliary dyskinesia 17, with or without situs inversus
Parent terms: is a primary ciliary dyskinesia
